Organism: Homo sapiens
Source: Human Phenotype Ontology gene annotations

Genes with this phenotype in their diseases (1):
- IRF6 (interferon regulatory factor 6): Autosomal dominant popliteal pterygium syndrome (ORPHA:1300, frequent); autosomal dominant popliteal pterygium syndrome (OMIM:119500, 2/6)

Phenotype: Fibrous syngnathia
Complete or nearly complete soft tissue fusion of the alveolar ridges.
Identifier: HP:0009754
Synonyms: Alveolar synechiae; Fusion of the alveolar ridges
Parent terms: is a Abnormal mandible morphology; is a Abnormal alveolar ridge morphology
